Gene set: Dissolution of Fibrin Clot
Species: Homo sapiens
Database: Harmonizome dataset Reactome Pathways 2024
Link: https://reactome.org/PathwayBrowser/#/R-HSA-75205
Set type: pathway
Association: protein-pathway associations from curated pathways
Measurement: association by literature curation

Genes (13):
- ANXA2 (annexin A2)
- HRG (histidine rich glycoprotein)
- PLAT (plasminogen activator, tissue type)
- PLAU (plasminogen activator, urokinase)
- PLAUR (plasminogen activator, urokinase receptor)
- PLG (plasminogen)
- S100A10 (S100 calcium binding protein A10)
- SERPINB2 (serpin family B member 2)
- SERPINB6 (serpin family B member 6)
- SERPINB8 (serpin family B member 8)
- SERPINE1 (serpin family E member 1)
- SERPINE2 (serpin family E member 2)
- SERPINF2 (serpin family F member 2)
